Organism: Rattus norvegicus
Source: DrugCentral

Targets (10):
- Adra1a (adrenoceptor alpha 1A): pIC50 5.92; gpcr
- Adra1b (adrenoceptor alpha 1B): pKi 6.272; gpcr
- Grin1 (glutamate ionotropic receptor NMDA type subunit 1): pIC50 5.88; ion channel
- Grin2a (glutamate ionotropic receptor NMDA type subunit 2A): pIC50 5.88; ion channel
- Grin2b (glutamate ionotropic receptor NMDA type subunit 2B): pIC50 5.88; ion channel
- Grin2c (glutamate ionotropic receptor NMDA type subunit 2C): pIC50 5.88; ion channel
- Grin2d (glutamate ionotropic receptor NMDA type subunit 2D): pIC50 5.88; ion channel
- Grin3a (glutamate ionotropic receptor NMDA type subunit 3A): pIC50 5.88; ion channel
- Grin3b (glutamate ionotropic receptor NMDA type subunit 3B): pIC50 5.88; ion channel
- S100b (S100 calcium binding protein B): pKd 4.36; unclassified

Compound: pentamidine
